Cell type: CD8+CCR7+ T cell, Skin
Species: Mus musculus
Database: CellMarker 2.0
Papers: A transcriptomic map of murine and human alopecia areata. JCI insight 2020 (PMID 32453712)
Tissue: Skin
Condition: normal

Marker genes (2):
- Ccr7 (C-C motif chemokine receptor 7): experiment (PMID 32453712)
- CD62L(Sell): experiment (PMID 32453712)
